Organism: Candidozyma auris
Source: Gene Ontology annotations
Aspect: cellular component
Evidence codes: IEA electronic annotation

Genes annotated directly: located in, IEA (4):
B9J08_004970, B9J08_002403, B9J08_000970, B9J08_003828

GO term: cytoplasmic microtubule plus-end
Any microtubule plus-end that is part of a cytoplasmic microtubule.
Identifier: GO:1904511
Synonyms: growing microtubule plus end of cytoplasmic microtubule; microtubule plus end of cytoplasmic microtubule; microtubule plus-end of cytoplasmic microtubule
Parent terms: is a microtubule plus-end; part of cytoplasmic microtubule
